microRNA set: glutathione transport (GO:0034635)
Species: Homo sapiens
Database: miEAA, GO Annotations indirect mature

microRNAs (30):
- hsa-miR-765
- hsa-miR-5190
- hsa-miR-3150b-3p
- hsa-miR-6129
- hsa-let-7b-5p
- hsa-miR-4276
- hsa-miR-877-3p
- hsa-miR-6797-5p
- hsa-miR-4779
- hsa-miR-1249-5p
- hsa-miR-1321
- hsa-miR-4739
- hsa-miR-6133
- hsa-miR-6511a-5p
- hsa-miR-1827
- hsa-miR-423-5p
- hsa-miR-6130
- hsa-miR-335-5p
- hsa-miR-96-5p
- hsa-miR-4510
- hsa-miR-6858-5p
- hsa-miR-3612
- hsa-miR-5007-5p
- hsa-miR-652-3p
- hsa-miR-1910-3p
- hsa-miR-4784
- hsa-miR-650
- hsa-miR-4689
- hsa-miR-4756-5p
- hsa-miR-6127
